ZNF69 (zinc finger protein 69)
Homo sapiens, ChEA3 tissue library, endocrine glands

Content: genes co-expressed with the factor in samples of this tissue

Co-expressed genes (300):
CTD-2583A14.9, AKR1D1, FAM153CP, RP11-509M23.1, AC008264.4, LRFN1, C2orf80, YBEY, HOXA7, RP11-196I18.3, ONECUT1, TRMT61B, ZNF326, CNGA1, TUBB7P, RP11-820K3.2, RP11-972K6.1, RP11-555K12.2, RP11-272G22.2, MTCO2P15, ZFAND4, RP11-570P14.1, RP11-277B15.1, TUBBP10, RP11-409K15.1,
HMGN2P27, SPDYA, DAZAP2P1, CRYBB2, CDC20P1, PATE4, BRF2, IMPG2, CHCHD5, CDT1, PTTG2, AGXT, DEPDC5, OSR2, RPSAP17, ERP29P1, SLC17A8, RPL21P28, MRPL50P2, CDK4P1, RPL21P131, RPS2P35, ACTR3C, RPL5P6, TIGD5,
C1orf52, PMS2P5, CTD-2192J16.24, MIGA2, LRRC74BNL, RGPD4, RPL29P33, HSPA9P1, RMI2, RP4-673D20.3, RP11-211N8.3, RPS2P52, CLNK, EEF1A1P42, COPS7A, FAM234A, CCDC28B, NDUFA2, CDC20, OTX1, PIR, RP11-79P5.3, NSUN7, TMEM52, HDHD3,
INTS12, AC090804.1, GPR26, KCTD21, DSTNP2, SYNGR1, PCBD2, RPUSD2, CHCHD6, HNRNPCP4, NDUFS8, RP11-180P8.5, RP11-313P13.4, HMGN2P4, ACTR6, IFI35, TST, TPSB2, BLOC1S4, CFAP418, TRIM6, DPF2, ZNF749, GPT2, UQCC3,
RP11-104D3.2, RP11-346I3.2, OPA3, CLUL1, MPST, EEF1B2P3, RFC2, PCDHA9, DDX56, RPL31P7, RAB9A, LANCL2, EXOSC3, SLCO1A2, CCDC34, PLA2G4D, DLAT, PCDHA5, MAML3, CHP1, RP11-864G5.1, CTD-2369P2.12, GAP43, ASZ1, NUDT15,
PDF, ATG9A, GTSE1, TIRAP, OTUB2, MIS18A, PFDN1, BSCL2, SPMIP5, HMGN2, SNRPD3, MTCO3P21, PCDHB13, GLI4, ELP4, AC243587.1, HMGN2P5, UPK3B, CUL7, UQCRFS1P1, SPSB4, KRT15, RP11-6K23.1, USP9YP4, BANP,
CFDP1, ST20-MTHFS, APOH, MTHFS, CCT7, ZC3H18, UQCRFS1, APIP, FNDC10, EXOSC3P1, THNSL1, TMEM126B, COA1, TRIM73, LIN37, ZNF19, TP53RK, PSMA7, RPL36AP26, RP11-597G23.1, RP11-166B2.1, AL022067.1, TMEM132B, CPSF3, C8orf76,
LEAP2, RP11-364L4.1, ZNF239, VPS54, DNAH9, ORAI1, ZKSCAN3, HSPE1P11, ZNF74, POLE3, VSX1, PECR, PORCN, LYAR, NDUFS3, CAVIN3, COMMD7, MSI1, COMMD8, RP11-44F14.1, CTD-2547L16.3, ARNT, RPS7P15, PEX11B, UQCRC1,
ATG4B, H2AZ1, RPSAP69, RPUSD4, SPIN4, DDT, AC068044.1, SPAG16, MRPS26, MED18, RADIL, RP11-209M4.1, EEF1A1P38, ARL10, AC079753.4, UGT8, ATCAY, WDR12, AC009060.2, FAM153A, RPL7AP31, FAM110D, UQCR10, TPRKB, NADK2,
GPRASP2, FAU, MRPL50, SAMD5, APEX2, RAD9B, HSF2, NICN1, PTCD2, ASPSCR1, PMS2P2, ARL5C, CYP2B6, CTNNBIP1, KNOP1, BHMT2, RP11-393N4.2, NME3, FOXD2, NDUFA11, WDR97, CCDC150, CD6, RP11-486A14.1, RP11-326E7.1,
CRYBB2P1, AC017081.1, AC017081.3, RBFA, RPS2P4, A1BG, SMIM11B, CCDC162P, RP11-477G18.1, CLBA1, SYT15, TMEM145, DNAH2, VCPIP1, RIN1, LRRD1, RBM10, CD33, SIKE1, ARMC9, FARP2, LGSN, EXTL3, BCL7A, FXN,
NDE1, MTND2P12, LYSMD4, CRACR2A, MPP4, SENP3-EIF4A1, TRPM6, WDR45, PCDH11Y, PEBP1P2, SMC2, RP11-613M10.9, GIMAP2, SHARPIN, AP003068.18, RBX1, DHRS12, RRP7A, UBIAD1, RIPPLY3, VHL, FOXL2NB, CHKB-CPT1B, RP11-849H4.2, CTD-2026D20.3
